Organism: Homo sapiens
Source: Harmonizome dataset TargetScan Predicted Nonconserved microRNA Targets
Set type: microRNA
Association: target gene-microRNA associations predicted using nonconserved miRNA seed sequences
Measurement: association by computational motif search

Genes (730):
CD163, GSTCD, RALA, SMAD5, UEVLD, CYBRD1, ZNF506, C1QTNF9, MFN1, NR2C1, EDIL3, CDK6, ZNG1F, ZNG1E, ZNG1A, ALG11, ZNG1B, NUP50, NUP54, ZNG1C, MARCHF6, FYB2, DEFA6, RNF149, RAD54B,
C5orf24, ZNF792, MAVS, XAGE2, EFHC2, MGARP, PARP4, ADAM30, INSIG2, AP4E1, SPDYE3, NOS2, CPSF2, TRAM1L1, AGTR1, GULP1, KL, C21orf91, ADAMTSL5, ADH5, ZNF680, CMPK2, CCDC47, CDCA4, SOX7,
SF3A1, ECPAS, ACADL, KIAA1586, PCMT1, LURAP1L, ATM, BTLA, TNS3, KDM7A, PRLR, TRUB1, B3GALNT1, B3GALT5, HERPUD1, ZNF184, TMEM65, STEAP4, DRAM2, DPYS, NDUFA7, PARD3, SLU7, INSIG1, SPDYE6,
HNRNPA3, RBBP8, SNX16, SANBR, CCNY, C3orf80, PRKG1, CHST9, PIWIL3, COQ6, RAPGEF4, STIM2, SPDYE1, CHST7, BRIX1, CLDN16, DUT, ANKRD26, PHOSPHO2-KLHL23, FAM221A, RGPD6, ZNF322P1, SHISAL2B, GUCY1A1, MPHOSPH8,
RGPD5, XCL2, FBXO33, SRP9, CREB1, HPGD, ZMYM1, STEEP1, MMUT, ACAT2, ADAM18, MDFIC, GFPT1, AKIRIN1, RAB39A, SYT11, SMC6, AQP3, CD5L, ZBTB20, KLHL23, CDCA3, N4BP2, BOD1L1, THAP1,
ZNF649, FAM161A, DHRS7, GTF3C3, MTHFD1, LIPA, ZNF326, REG3G, SNX15, JHY, SORCS1, CCDC179, LRRC7, ING1, SASS6, MSANTD4, OPN1SW, PIWIL1, ZDHHC2, CENPQ, ADIPOQ, TRIM15, PGAM4, AK3, CSTB,
ZMYND11, LACTB, CPD, RFC3, MARCKS, DNAJB4, MS4A12, TTPA, HPSE, ZNF273, TDP2, DIPK1A, MAIP1, CFAP44, ERBB2, SLC22A10, MED29, PDAP1, HOXD13, AFDN, RBM24, OTUD5, ASB3, ZNF124, BBS10,
ZNF23, GTF2H3, HLA-G, SUPT3H, FCRL2, MEX3D, PRPF39, PHF8, PCDHB9, KIF20B, ETNK1, KNSTRN, SCML1, C5orf22, JAK2, ZNF239, MTA1, CACNB4, XCL1, MZT1, UTP3, PGAM1, CDC14A, G2E3, ZNF80,
IFNL1, GRIK2, MEIOC, IGF2BP3, ERCC6L2, IKBIP, ZNF572, F5, SCAMP1, TNFAIP8, MIPOL1, COMMD2, MED28, PPIL6, NF1, RO60, TNIP2, KLF10, SNX14, UNC45B, KIF15, PEX3, PTPRG, SOX30, LSM14A,
TVP23C, CYP3A7, MYOZ2, SACS, RNF146, SESTD1, SCCPDH, SLC7A1, ZKSCAN7, PPEF2, ANKRD20A2P, FZD6, GABPB1, ANKRD20A4P, RIOX2, ANKRD20A1, HLTF, FAM50B, PAQR9, LIG3, WNK3, CHSY3, CAMLG, FBXL3, PTGR2,
KRT222, CABCOCO1, PRKACB, TMEM64, PCNP, RAB27B, CDO1, ADAMTSL3, SAV1, DNAH8, THAP6, UGT2B7, ATRX, STK24, PAK1IP1, PRDX6, TOMM20L, KRT28, PDLIM5, ZNF624, LVRN, TSNAX, CSGALNACT2, PDCD5, APOBEC3G,
TMEM242, CAMK4, KREMEN1, NCOR1, PCDH10, CANT1, ZBTB11, C9orf72, FDFT1, MAPKAPK5, PYROXD1, ESRP1, ITGAM, SNCA, PTPRR, METTL6, ABCB11, TRPC5, PARD6G, MBIP, NENF, ZNF280B, CFDP1, SH3D19, ERICH3,
G3BP1, MDM4, AHCTF1, CHN1, CLDND1, PNPLA8, CDY1B, PYHIN1, PHYHIPL, PARP12, MYLK4, FAM135A, OTUD6B, SPACA1, ABI3BP, GORASP2, RFPL2, TPM1, FMR1NB, ZBED11, TMEM258, RGPD8, HSF2BP, PPIC, RPS23,
STOML3, ISM1, CDY1, PKIB, PCDHB10, C3orf38, PLPPR5, HNRNPM, HNF4G, FMNL2, NVL, INPP5A, FAM117B, SEC22B, CBFB, TMX1, PRKAG2, ARHGEF38, TIAM2, TM6SF1, SCN7A, FGG, LRRC58, DCTN6, DDX46,
PLPP6, CCDC137, KRT24, EFCAB5, PROK2, ELAPOR2, ZRANB3, ZFP91, SPDYE5, MSH2, FGFR1OP2, GPR160, SLC30A7, FSIP1, CNTN5, ZNF468, DIAPH3, DCK, CA8, UGT8, TNFRSF21, TNFSF10, ALDH3A2, PABPC5, BRWD1,
CD9, ZNF492, MIER1, EXPH5, LCOR, PLAGL2, TRIM36, CHIC2, APLF, HEY1, VLDLR, BZW1, NMNAT1, LRRC75A, SPATA6L, IKZF3, CLDN12, SBF2, VSIG1, DENND6A, AKAP11, SMPX, ZCRB1, ACSL4, AIDA,
PRKRA, PECR, DPH6, APOL4, PRIMPOL, C6orf118, CIP2A, GRM5, CDV3, CYP7B1, MIS18BP1, ME1, PLEKHH2, ITCH, CLCC1, FNDC7, HEMGN, SEC22C, BMERB1, MTMR8, SLC35E2A, MTX2, FMO5, CCDC186, TAT,
NHLRC3, MROH9, POLI, DIRC1, LYPD3, ENPP4, AP1AR, BEX4, SERPINE2, NRG4, COL11A1, GOLGA7, GOLGA5, ATP11A, TCEAL4, GPSM2, RNF138, DNAJC10, ZRANB2, ZNF736, WDR37, TPMT, ORC5, YPEL2, PSMG2,
SDCBP, NRK, GUCY1B1, TFDP3, FGF12, LRP2, ABCA8, CEP83, ERLIN2, PLEKHA1, KLRD1, FAM114A2, HSPB8, CACNG3, KLRC3, HLA-A, RB1CC1, FERMT3, BPTF, YY2, DONSON, CYP20A1, ELK3, PARP9, DCAF13,
SCARF1, FOXJ3, SLC39A8, PCDH9, HIBADH, MRPL1, SERINC5, METTL15, RIMOC1, RFPL3, USP48, ZNF627, ACBD3, SDC2, SLAIN1, TP53INP1, FRG2, MTCP1, TMEM69, SUCLG2, CCNB1, SYNJ2BP, COG7, ISOC1, DISC1,
OMA1, NUGGC, ADSS2, ZNF90, CARD18, PARPBP, PHF20L1, WDR33, OIP5, EXOSC7, UGT1A7, EPHA3, ZC3H11A, PTPRC, C6orf132, DCAF8L1, PAFAH1B2, SYNPO2, ZNF501, CCDC144NL, ADAMDEC1, THOC2, NKAIN3, FAM241A, HNRNPLL,
FHIP1A, NUFIP1, PREPL, FBXO4, ZNF765, CCSER1, BTBD18, MTFR1, TERF1, SGTB, SERPINB2, SEC24B, TPRG1, TUSC1, CLVS1, RAD51AP1, SUPT20H, PLAG1, NALCN, PRKAA2, EFCAB13, UGT1A10, TRIM9, ELOVL3, UGT1A9,
UGT1A4, UGT1A5, UGT1A6, UGT1A1, UGT1A3, CWC22, LANCL1, SEC22A, SHISA3, ZC3HAV1L, UGT1A8, GREB1, SMC4, MARCHF7, METTL16, ZNF28, KRT15, ODAPH, TRIM37, HEY2, EVI2A, FRG2C, CLDN8, CCDC93, RALGPS1,
DPY19L4, BTBD7, CXCL11, SLC9A2, CFAP210, DPY19L2, TBC1D32, HS2ST1, KDM4C, SMIM13, HDAC9, ZNF543, LRRC42, DHRS1, SPINK5, CLEC2D, SMG1, OXNAD1, EFEMP1, STRIP2, CKS2, LRRIQ4, ECHDC1, ARRDC4, RPS6KA5,
RFX7, CCL26, NUDT10, PEX13, PSMC2, CLN5, GATM, VPS41, TMEM229A, ASCC1, ARMCX3, UFM1, PTPN22, ZNF292, C4orf33, TCP11L1, FAM111A, RUFY2, ANGPTL7, CYP4Z1, CSNK1G1, CLCN4, SMIM10, SMURF2, CPSF6,
FDXACB1, SMIM3, CSTF2T, CPS1, RAD1, ZNRF2, CCN3, MRO, TSFM, GPR171, MYLIP, MFSD6L, ADAM22, DIP2B, CIRBP, KCNC2, C10orf90, LRRC34, ZNF169, NET1, STEAP2, PHC3, UTRN, CKAP4, IL17A,
CD8A, STX17, GPR65, RAMAC, ZDHHC13, IQCE, ARFRP1, ABCC4, EMP1, INSM2, XPNPEP1, LNX1, RNF128, PPFIA1, VWA8, SLFN5, COL4A5, NIP7, KCNJ2, EIF2AK2, ROBO2, LINC02909, GSPT2, PBK, CYSLTR2,
HDIP1, RNASEH2B, TPST2, SH3BGRL, SERINC3, AMFR, JADE1, PLEKHG4B, ANKRD20A3P, SELENOT, NPNT, MSR1, TMPRSS11F, PURG, MIS18A, STAT1, FRMD6, TMEM92, PHRF1, WEE1, KDM3B, ABCA12, CUL5, FSTL5, SLC24A1,
SPOCK1, SIGLEC10, ZNF20, DOLPP1, ERC2, CALCRL, SKIL, UBQLN2, NSUN7, CRIPT, HECTD2, TP53TG3B, RNF111, DNAH12, TP53TG3, CAGE1, THEMIS, CUL4A, CD109, LTN1, IFRD1, PPP3R2, JUND, POLR1D, ZNHIT3,
VDAC2, PDE1C, FAM177A1, GEN1, RBM44

Set: hsa-miR-559
microRNA 559. microRNAs (miRNAs) are short (20-24 nt) non-coding RNAs that are involved in post-transcriptional regulation of gene expression in multicellular organisms by affecting both the stability and translation of mRNAs. miRNAs are transcribed by RNA polymerase II as part of capped and polyadenylated primary transcripts (pri-miRNAs) that can be either protein-coding or non-coding. The primary transcript is cleaved by the Drosha ribonuclease III enzyme to produce an approximately 70-nt stem-loop precursor miRNA (pre-miRNA), which is further cleaved by the cytoplasmic Dicer ribonuclease to generate the mature miRNA and antisense miRNA star (miRNA*) products. The mature miRNA is incorporated into a RNA-induced silencing complex (RISC), which recognizes target mRNAs through imperfect base pairing with the miRNA and most commonly results in translational inhibition or destabilization of the target mRNA. The RefSeq represents the predicted microRNA stem-loop. [provided by RefSeq, Sep 2009] (NCBI Entrez Gene Database, 693144)
Link: http://www.targetscan.org/cgi-bin/targetscan/vert_70/targetscan.cgi?mirg=hsa-miR-559
